# PMC8134630-41398 2021 1432 MOESM1 ESM.xlsx-Table 4 NEU-related genes-AATK AATK

Organism: Homo sapiens
Source: Enrichr library Rummagene kinases
Set type: gene sets mined from supplementary tables of open-access papers
Resource: https://rummagene.com/

Genes (388):
SLC17A4 SPCS1 MBNL2 FNBP4 FOLH1B LINGO2 GLIS3 CHMP4B GRM5 SOX7 SIX3 KSR2 NR1H3 BTBD18 ECE1 DAZ4 MED8 PTPRJ SGCZ KLHL20 MTCH2 TNRC6A MED19 BLK HLA-DRA
ST13P4 ACSS2 LINC02210-CRHR1 ACYP1 PRKD1 OTX1 ST13P5 TYR STK24 RERE LTBP2 LMO3 BTG3 BBX DAZL ANKK1 CFHR2 RPP21 BTN2A1 PDCD6IP RBPMS2 RP1L1 NCAM1 TMPRSS5 GNL1
BRD2 MFHAS1 CHRM3 ZC3H7B MAGI1 METTL16 MAPT RSRC1 AREL1 TMEM192 OR2B6 GRIK3 ACP2 FAM117B PTCH1 DPYD GRM8 TTC12 FBXL17 NUP160 PAFAH1B1 NMUR2 HTT TLR9 SCGN
HACE1 TENM3 DRD2 SERPINC1 VWC2L TRIM15 CHADL TAC1 KPNA2 XPNPEP3 NYAP2 CLP1 PLCL2 ELAVL2 SERPING1 NTM CSDC2 TCF4 PINX1 H3C14 DENND1A CRYZ TRIP4 ARHGAP1 ELFN1
TMX2 PDZD8 BTN2A3P ZC2HC1C IGSF9B CRHR1 PHF5A VPS33B PRKCA TBC1D21 RCN1 ADM RFT1 SLC7A11 WBP2NL PRSS55 ERBB4 FOXO3 FARP1 C1QTNF4 GNG12 TMEM161B DEFB135 SNU13 DNAH14
FBXO21 DDB2 C4A SAMD5 ALCAM SLC26A2 CSTPP1 SLC35G2 SPATA32 ERI1 GTF2IRD1 H1-2 CHMP4BP1 NDUFS3 L3MBTL2 DCP2 TRIM10 VRK2 DCC BTN2A2 PAM CAMTA1 MST1L PPP5C FOLH1
RPL14 CFAP77 DSCAM GRM3 HIVEP1 CPT2 HCN1 TRAF3IP3 RFWD3 VWDE YLPM1 MMP16 NEK4 MTMR9 PRAG1 FDFT1 CNTNAP5 SCAI DCAF5 AGO2 BARD1 BAIAP2 ARHGAP15 MEI1 XRCC6
SEMA6D MDK CHRAC1 MCHR1 RGS12 NTN1 RBX1 SPRING1 NFATC1 C4B MAD1L1 TRIM31 MST1 LRP12 CFHR1 SLC35D4 TMA7B NCOA6 TRIM26 ACVR2A CSE1L BLTP1 PLCH2 MAP1LC3B2 SPINK7
TNNC1 MADD ZNF609 MSRA NSF TRIM40 DAZ1 CELF1 HFE RFC5 ENTPD3 FOXP2 TYRP1 SMTNL1 LIN7C WSCD2 APEH KCNJ3 IP6K2 PAX6 TLR4 ARHGAP27 CLDN23 LGALS9B WNT3
CCHCR1 YPEL4 TIMM10 NF1 TRIM39 UNG CADM2 TRIM8 FAM167A MYO1H OR4A5 DPYS B3GALT1 MYRF SLC39A13 SLC25A17 KBTBD4 POLR3H FBXL4 AUTS2 QRICH1 NKAIN2 NOL4 IRF2BPL SNCA
OAZ2 HARBI1 EMX2 FBXO31 ENO1 DESI1 CEP57 BHLHE22 PABPC1L PXMP4 C4B_2 SYT14 TMEM106B NECTIN3 CACNA2D1 CRB1 PPP1R3B TMEM158 PRR3 GCC1 MGA TMEM33 KLF11 SPI1 LSAMP
TEF MSMO1 DLGAP2 ARFGAP2 SPPL2C AGBL1 ST13 NAV1 SAPCD1 MYBPC3 SIM1 GALNT10 H3C13 RBFOX1 SIPA1L1 ORAI1 DAZ3 IRF4 CNNM2 CDH7 SHOX2 NEGR1 ZNF507 PSMC3 LINGO1
DAZ2 NDST3 NEK6 PCDH17 PMM1 RANGAP1 PRR14 PCLAF SRP9 ASXL3 SCAPER ITSN2 MAP1LC3B LGALS9 TMA7 DPY19L3 CTNND1 PTN CNTN5 CSNK1G1 PLTP CTTNBP2 XKR6 MVD ACO2
WDPCP PCDH9 ZDHHC5 PALM CFAP119 ARPP21 KLHL2 PTPMT1 AGBL2 OR4A8 ITIH4 NFIA RAPGEF6 ACTN1 TRIM27 CAMKMT ENAH KLHL29 CYSTM1 EP300 SORCS3 WDCP LGALS9C PLEKHM1 POU6F2
HOXB2 FAM76B ZPBP2 PPP2R3A ASTN2 GALNT16 EXD2 GOSR2 CENPW TOB2 ASCC3 GPC6 SFXN2 NOS1 KANSL1 ADAMTS6 SAXO2 ACBD4 FOXN4 FANCL H3C15 ATP5MK TMEM219 H2BC13 RAPSN
SOX6 CACNA1E SBF2 SELENOH DRD3 BMAL1 GATA4 ANKRD45 NEK9 CELF4 ZNF804A CDH13 SMAD1

Study: PMC8134630
